# Tremor, Neonatal

Organism: Homo sapiens
Source: DisGeNET, curated associations
Class: Sign or Symptom

Associated genes (9):
- ACHE (acetylcholinesterase (Yt blood group)): score 0.30; CTD; 1 papers
- ADORA2A (adenosine A2a receptor): score 0.30; CTD; 1 papers
- ADRB2 (adrenoceptor beta 2): score 0.30; CTD; 4 papers
- ATP7A (ATPase copper transporting alpha): score 0.30; CTD; 1 papers
- CHRM4 (cholinergic receptor muscarinic 4): score 0.30; CTD; 1 papers
- CYP2D6 (cytochrome P450 family 2 subfamily D member 6 (gene/pseudogene)): score 0.30; CTD; 1 papers
- HTR1A (5-hydroxytryptamine receptor 1A): score 0.30; CTD; 1 papers
- SCN8A (sodium voltage-gated channel alpha subunit 8): score 0.30; CTD; 1 papers
- TRH (thyrotropin releasing hormone): score 0.30; CTD; 2 papers

UMLS: C0235843
